GO term: 3',5'-cyclic-AMP phosphodiesterase activity
Species: Caenorhabditis elegans
Database: Gene Ontology annotations
Description: Catalysis of the reaction: 3',5'-cyclic AMP + H2O = AMP + H+.
Identifier: GO:0004115
Synonyms: 3',5' cAMP-specific phosphodiesterase activity; 3',5'-cAMP-specific phosphodiesterase activity; 3',5'-cyclic-AMP-specific phosphodiesterase activity; adenosine 3',5'-cyclophosphate-specific phosphodiesterase activity; cAMP-specific phosphodiesterase activity; cyclic AMP-specific phosphodiesterase activity
Parent terms: is a 3',5'-cyclic-nucleotide phosphodiesterase activity
Child terms with annotated genes: calmodulin-activated dual specificity 3',5'-cyclic-GMP, 3',5'-cyclic-AMP phosphodiesterase activity (1)
Aspect: molecular function
Evidence codes: IBA biological aspect of ancestor; IDA direct assay; IEA electronic annotation; ISS sequence or structural similarity

Genes annotated directly (6):
- pde-1 (Phosphodiesterase;putative 3',5'-cyclic phosphodiesterase pde-1): enables, IDA PMID:23940325
- pde-2 (putative 3',5'-cyclic phosphodiesterase pde-2): enables, IBA
- pde-3 (Phosphodiesterase;putative 3',5'-cyclic phosphodiesterase pde-3): enables, IBA
- pde-4 (Phosphodiesterase;putative 3',5'-cyclic-AMP phosphodiesterase pde-4): enables, IEA; ISS; IBA; ISS PMID:16624912
- pde-5 (putative 3',5'-cyclic phosphodiesterase pde-5): enables, IBA
- pde-6 (Phosphodiesterase;putative 3',5'-cyclic phosphodiesterase pde-6): enables, IBA; ISS PMID:22887816
